Gene set: GPR132
Species: Homo sapiens
Database: Harmonizome dataset Pathway Commons Protein-Protein Interactions
Description: G protein-coupled receptor 132. This gene encodes a member of the guanine nucleotide-binding protein (G protein)-coupled receptor (GPCR) superfamily. The receptors are seven-pass transmembrane proteins that respond to extracellular cues and activate intracellular signal transduction pathways. This protein was reported to be a receptor for lysophosphatidylcholine action, but PubMedID: 15653487 retracts this finding and instead suggests this protein to be an effector of lysophosphatidylcholine action. This protein may have proton-sensing activity and may be a receptor for oxidized free fatty acids. Alternative splicing results in multiple transcript variants. [provided by RefSeq, Jul 2013] (NCBI Entrez Gene Database, 29933)
Link: http://www.ncbi.nlm.nih.gov/gene/29933
Set type: interacting protein
Association: protein-protein associations from low-throughput or high-throughput protein-protein interaction data
Measurement: association by data aggregation

Genes (3):
- MAX (MYC associated transcriptional regulator X)
- MYC (MYC proto-oncogene, bHLH transcription factor)
- TAF1 (TATA-box binding protein associated factor 1)
